Organism: Homo sapiens
Source: Harmonizome dataset InterPro Predicted Protein Domain Annotations
Set type: protein domain
Association: protein-protein domain associations by sequence similarity to domain signatures
Measurement: association by computational motif search

Genes (23):
MMP3, MMP12, MMP14, MMP27, MMP19, HPX, MMP24, MMP9, PRG4, MMP13, MMP25, MMP17, MMP15, VTN, MMP16, MMP1, MMP10, MMP8, MMP21, MMP20, MMP11, MMP2, MMP28

Gene set: Hemopexin-like repeats
Link: https://www.ebi.ac.uk/interpro/entry/IPR018487
